Organism: Xenopus laevis
Source: Gene Ontology annotations
Aspect: molecular function
Evidence codes: IEA electronic annotation; ISS sequence or structural similarity

Genes annotated directly (3):
- dusp1.S: enables, IEA; ISS
- dusp1.L: enables, IEA; ISS
- pten.L: enables, IEA; ISS

Genes annotated directly: enables, IEA (94):
- acp1.L
- acp1.S
- cdc14b.L (cell division cycle 14B L homeolog)
- cdc25a.L (cell division cycle 25A L homeolog)
- cdc25a.S (cell division cycle 25A S homeolog)
- cdc25b.L (cell division cycle 25B L homeolog)
- cdc25b.S (cell division cycle 25B S homeolog)
- cdc25c.L (cell division cycle 25C L homeolog)
- cdc25c.S (cell division cycle 25C S homeolog)
- dusp10.2.L
- dusp10.2.S
- dusp10.L
- dusp10.S
- dusp12.L
- dusp22.L
- dusp22.S
- dusp22a.L
- dusp23.L
- dusp29.S
- dusp3.L
- dusp4.L
- dusp5.L
- dusp5.S
- dusp6.L
- dusp6.S
- dusp7.L
- dusp7.S
- dusp9.L
- dusp9.S
- epm2a.L (epilepsy, progressive myoclonus type 2A, Lafora disease (laforin) L homeolog)
- eya1.L
- eya1.S
- eya2.S
- eya3.L
- eya3.S
- eya4.L
- pgp.L
- pten.S
- ptp4a1.L
- ptp4a1.S
- ptp4a2.L
- ptp4a2.S
- ptp4a3.L
- ptp4a3.S
- ptpn1.L
- ptpn1.S
- ptpn11.S
- ptpn11b.L
- ptpn12.L
- ptpn12.S
- ptpn13.L
- ptpn14.L
- ptpn14.S
- ptpn18.S
- ptpn2.L
- ptpn2.S
- ptpn21.L
- ptpn23.L
- ptpn23.S
- ptpn3.S
- ptpn4.L
- ptpn4.S
- ptpn6.L
- ptpn6.S
- ptpn9.L
- ptpn9l.L
- ptpn9l.S
- ptpra.S
- ptprb.L
- ptprc.L
- ptprc.S
- ptprd.L
- ptprd.S
- ptpre.L
- ptpre.S
- ptprf.L
- ptprf.S
- ptprh.L
- ptprm.L
- ptprm.S
- ptprn.L
- ptprn.S
- ptprn2.S
- ptpro.L
- ptprr.L
- ptprs.S
- ptpru.S
- ptprz1.L
- ptprz1.S
- ssh3.L
- ubash3b.S (ubiquitin associated and SH3 domain containing B S homeolog)
- XB22169588.L
- XB5832479.L (provisional ortholog of cell division cycle 25C L homeolog)
- XB5832479.S (provisional ortholog of cell division cycle 25C S homeolog)

GO term: protein tyrosine phosphatase activity
Catalysis of the reaction: protein tyrosine phosphate + H2O = protein tyrosine + phosphate.
Identifier: GO:0004725
Parent terms: is a phosphoprotein phosphatase activity
Child terms with annotated genes: non-membrane spanning protein tyrosine phosphatase activity (5)
